Organism: Homo sapiens
Source: Harmonizome dataset GO Biological Process Annotations 2015
Set type: biological process

Genes (10):
ATP7A, DNAJC15, MLXIPL, PARK7, PINK1, PPIF, SLC25A23, SLC25A33, SNCA, UQCC2

Gene list: regulation of oxidative phosphorylation
Any process that modulates the frequency, rate or extent of the chemical reactions and pathways resulting in the phosphorylation of ADP to ATP that accompanies the oxidation of a metabolite through the operation of the respiratory chain. Oxidation of compounds establishes a proton gradient across the membrane, providing the energy for ATP synthesis. (Gene Ontology, GO_0002082)
Link: http://amigo.geneontology.org/amigo/term/GO:0002082
